Gene list: NCI-H28
Species: Homo sapiens
Database: Enrichr library DepMap CRISPR GeneDependency CellLines 2023
Set type: genes whose CRISPR knockout reduces the fitness of a cancer cell line
Resource: https://depmap.org/

Genes (621):
ABHD11, ACD, ADPRS, ADRM1, ADSS2, AGPAT5, AGRN, AHCYL1, AIFM1, ALKBH3, AMBRA1, AMY2A, ANKRD11, ANKRD39, ANP32E, AP1G2, AQP10, AQP7, ARF1, ARID2, ARL4C, ARMC6, ARPC5, ARPP19, ARRB1,
ARRDC3, ASB6, ASCC3, ASCL5, ATG14, ATIC, ATP23, ATP2B3, ATP5MC1, ATP5ME, ATXN7L3, AURKAIP1, BAG6, BAMBI, BARD1, BAZ1B, BBLN, BCAP31, BCL10, BICDL2, BIRC6, BLTP2, BORCS5, BRAT1, BRCA1,
BRD2, BRI3BP, BRK1, BTBD7, C17orf58, C18ORF21, C1orf52, C1QBP, C1QTNF9B, C2orf68, C2orf69, C8orf33, CACYBP, CAMSAP2, CAND1, CAPN1, CAPRIN1, CARD10, CARM1, CASC3, CCDC137, CCDC22, CCDC28B, CCDC74B, CCN1,
CCNT1, CDK5, CENPF, CEP131, CEP43, CFAP119, CFAP276, CFDP1, CHAMP1, CHRNG, CHUK, CIAO2A, CIMIP2A, CIRSR, CIT, CITED4, CKS2, CLK2, CLPB, CLPP, CLTCL1, CNIH4, CNOT9, COA3, COASY,
COG4, COG6, COG7, COIL, COP1, COPRS, COQ2, COXFA4, CPSF7, CSH2, CTBP2, CTDSPL2, CTXN1, CUL2, CXCL2, CYB561D1, CYC1, CZIB, DACH1, DAXX, DCDC2B, DCST1, DDX19A, DERL2, DKK1,
DLGAP5, DMRTB1, DNAJA1, DNAJC7, DNM1, DPH1, DPH2, DPM3, DPP7, DPY30, DRAP1, DRG1, DROSHA, DUSP1, DYNC1LI1, DYRK1A, EED, EEF1AKMT3, EEFSEC, EFNA3, EFNA5, EGFR, EHMT2, EIF1B, ELMO2,
EML6, EPN3, EPOP, ESCO2, EXOC8, F3, FAAP100, FAAP20, FADD, FAF2, FAM120A, FAM162A, FAM168A, FAM229A, FAM50A, FANCA, FANCF, FANCM, FBXO33, FBXW7, FDX1, FEM1B, FERMT2, FKBP1A, FLCN,
GALK1, GART, GATC, GCN1, GCSH, GET4, GLI4, GLIPR1L1, GLRX3, GLRX5, GLS, GMNN, GNA13, GNG10, GNL1, GOLGA6B, GOT2, GPI, GPX8, GSTM4, GTF2I, GTF2IRD1, H1-2, H1-4, H2AC21,
H2AC25, H2AC7, H2AC8, H2BC18, HAP1, HAPLN2, HCFC1R1, HECTD1, HES4, HIF1AN, HIGD2A, HIPK1, HK2, HM13, HNF1B, HNRNPA0, HNRNPA1, HNRNPA1L2, HNRNPA2B1, HNRNPUL2, HOXC10, HOXC5, HOXD11, HPCAL4, HSD11B1L,
HSD17B12, HUS1, IDH3A, IGF1R, IGFBP1, IGFN1, IL9R, ILK, IMPDH2, INHBE, INTS10, IQCC, IRS2, ISYNA1, ITGAV, ITM2B, ITPK1, JAG1, JMJD6, KATNB1, KCNJ9, KCTD10, KHDRBS1, KIAA1143, KIAA2013,
KIF14, KIF18B, KLF16, KLF6, KLHL20, KMT2D, KNTC1, KPNA2, KREMEN2, KRTAP4-3, KRTCAP2, LAGE3, LAMTOR4, LARP6, LCN15, LCN6, LEMD2, LGALS3BP, LIAS, LIMD2, LIN54, LLPH, LPO, LRRC73, LSM12,
LST1, MAFG, MAP3K11, MAPK14, MAPK15, MARK2, MAST1, MAST2, MBTD1, MCEE, MDM2, METTL15, METTL17, MIB1, MICOS10, MICOS13, MMP23B, MMP25, MNT, MOCS2, MORN1, MPV17L2, MPZL1, MRM1, MRM3,
MRPL1, MRPL16, MRPL17, MRPL19, MRPL23, MRPL24, MRPL3, MRPL9, MRPS31, MRPS9, MSN, MT1F, MT1G, MT2A, MUC20, NAA30, NAF1, NAGLU, NAV1, NCLN, NCOA4, NCOA6, NDE1, NDUFA2, NDUFA5,
NDUFA7, NDUFA8, NDUFAF3, NDUFB4, NDUFB6, NDUFB8, NDUFS2, NDUFS3, NFE2L2, NFIC, NFKBIE, NFRKB, NFYA, NME1, NME2, NT5C, NUDT16L1, NUTM2A, NXT1, OCLN, OLFML3, OR2T2, OR2T27, OR2T35, OR4K1,
OR4N2, OR6C6, OR8A1, OR9G1, OST4, OTUB1, OVGP1, P3H4, P4HTM, PACSIN3, PANK3, PAQR3, PAQR4, PAQR6, PARD3, PARD6B, PARL, PAX8, PC, PCM1, PCNX3, PDCD6IP, PDCL, PDXP, PEF1,
PEX1, PEX13, PEX26, PEX6, PFKFB4, PGP, PIGH, PIGM, PIGS, PKN2, PLEC, POC1A, POGZ, POLE3, POLH, POLR1G, POLR3D, POM121, POMT1, POTEH, PPA2, PPIP5K2, PPM1D, PPOX, PPP1CC,
PPP1R15A, PPP2R5C, PPP4R3B, PRCC, PRDX1, PRDX2, PRKAG1, PRKCI, PROC, PRR7, PSME3, PTBP1, PTGES2, PTK2, PTK6, PTTG1, PUM1, PUM2, PXN, PYGM, PYURF, RAB10, RAB11A, RAB13, RAB25,
RAB7A, RAPH1, RARA, RASA4, RB1CC1, RBBP7, RBM34, RCCD1, RCOR2, REEP1, RELA, RENBP, REXO2, RGP1, RHOA, RHPN1, RMND1, RMND5A, RNF115, RNF126, RNF181, RNF214, RNF31, RNF44, RPE65,
RPIA, RPL22L1, RPP25L, RPS6KB1, RPUSD3, RPUSD4, RRAGA, RSAD1, RSPH9, SAC3D1, SAMD4B, SAMHD1, SCAF11, SCG5, SCNM1, SCYL1, SDHAF1, SDHAF2, SEC23IP, SEC31A, SEC62, SELENOH, SEPHS2, SEPTIN9, SERF2,
SETD5, SETX, SGCA, SH3BP5L, SHROOM3, SIGLEC11, SIKE1, SIMC1, SLC16A3, SLC20A1, SLC22A5, SLC25A10, SLC25A22, SLC25A28, SLC25A38, SLC25A41, SLC2A1, SLC30A9, SLC33A1, SLC3A2, SLC4A5, SLC4A7, SLC7A1, SLC7A5, SLMAP,
SMARCA4, SMG8, SMIM3, SMYD5, SNAP29, SNX21, SOWAHC, SPAG5, SPTSSA, SQSTM1, SRD5A3, SRRM2, SSR2, STARD3, STK11, STK40, STN1, STT3B, STUB1, STX10, SUCLA2, SUGP2, SUZ12, SYNCRIP, TACC3,
TADA2A, TAF1D, TAFAZZIN, TAX1BP1, TBC1D10B, TBL1XR1, TCERG1, TDP2, TEDC2, TEKT2, TGFBRAP1, THAP3, THAP5, THAP7, THOC6, TIMM17A, TIMM8A, TIPRL, TKT, TLCD1, TM2D2, TM2D3, TMED5, TMED9, TMEM127,
TMEM167A, TMEM208, TMEM242, TMEM39B, TMEM41B, TMSB10, TMX2, TOR4A, TRAPPC9, TRIM61, TRIM9, TSFM, TSSK3, TTC9C, TUBB4B, TUSC2, TWF1, TXLNA, TXNRD1, UBA6, UBE2O, UBE2Q1, UBE2S, UBIAD1, UBR5,
UCHL5, UCK1, UGCG, UNC50, UQCC3, UQCR11, USP1, USP18, USP33, UXS1, VCPIP1, VEZF1, VPS29, VPS45, VPS4A, VPS52, VPS54, VPS8, WASHC3, WASHC5, WDR48, WDR62, WDR73, XRCC4, XTBD1,
XYLT2, YTHDF2, YWHAG, ZC3H13, ZEB2, ZFAND5, ZFC3H1, ZFP36L1, ZFP36L2, ZMIZ1, ZMYND8, ZNF174, ZNF276, ZNF367, ZNF468, ZNF593, ZNF638, ZNF658, ZPBP2, ZSCAN20, ZZEF1
